# galactolipid catabolic process

Organism: Rattus norvegicus
Source: Gene Ontology annotations
Aspect: biological process
Evidence codes: IDA direct assay; ISO sequence orthology

The chemical reactions and pathways resulting in the breakdown of galactolipids, any glycolipid containing one of more residues of galactose and/or N-acetylgalactosamine.

Genes annotated directly (1):
- Pnliprp2 (pancreatic lipase related protein 2): involved in, IDA PMID:8765145; ISO

Further genes annotated to more specific terms (3):
Gba3, Psap, Galc

Identifier: GO:0019376
Synonyms: galactolipid breakdown; galactolipid catabolism; galactolipid degradation
Parent terms: is a galactolipid metabolic process; is a glycolipid catabolic process
Child terms with annotated genes: galactosylceramide catabolic process (3)
